Compound: furazolidone
Species: Homo sapiens
Database: DSigDB
Evidence: ChEMBL activity

Targets (1):
- TP53 (tumor protein p53): Potency 10000.0 nM
